# regulation of translational initiation by tRNA modification

Organism: Macaca mulatta
Source: Gene Ontology annotations
Aspect: biological process
Evidence codes: IEA electronic annotation

A process in which translation initiation is regulated by post-translation modifications of a tRNA molecule.

Genes annotated directly (1):
- ALKBH1 (alkB homolog 1, histone H2A dioxygenase): involved in, IEA

Identifier: GO:1990983
Parent terms: is a tRNA modification; is a regulation of translational initiation
